Organism: Homo sapiens
Source: GeneSigDB
Tissue: Brain
Study organism: Human
Platform: affy_U133A
Source paper: PMID 16178058, Table51

Genes (32):
ADH1B, ASPA, CALCA, CDC42BPA, CDC42EP5, CDH1, CHL1, CXCL8, CYP1B1, DMD, ERBB3, KRT19, LGI1, MAFF, MAL, MBP, MYOT, NR4A2, NRXN3, P2RY14, PCSK1, PHLDA1, PLP1, PMP2, PSD3,
PTPRZ1, RGS1, S100B, SST, TCIM, TSPAN8, VIP

Signature: Brain_Coco05_32genes
Table 5. Transcripts expressed in GNB-SR tumours. List of 32 transcripts of cluster 1 found to be more expressed in GNB-SR than in NB-SP tumours  selected by hierarchical analysis
